Organism: Caenorhabditis elegans
Source: Gene Ontology annotations
Aspect: biological process
Evidence codes: IGI genetic interaction; IMP mutant phenotype

Genes annotated directly (3):
- fmi-1 (Cadherin EGF LAG seven-pass G-type receptor fmi-1): involved in, IGI with lin-17 PMID:20876647; IMP PMID:20876647
- cwn-2 (Protein Wnt-2): involved in, IMP PMID:19855022
- mau-2 (Maternal uncoordinated protein 2): involved in, IMP PMID:15539489

GO term: anterior/posterior axon guidance
The process in which the migration of an axon growth cone is directed to a specific target site along the anterior-posterior body axis in response to a combination of attractive and repulsive cues. The anterior-posterior axis is defined by a line that runs from the head or mouth of an organism to the tail or opposite end of the organism.
Identifier: GO:0033564
Synonyms: anterior-posterior axon guidance; anterior/posterior axon pathfinding
Parent terms: is a axon guidance
